Gene set: negative regulation of sodium ion transport
Species: Homo sapiens
Database: Harmonizome dataset GO Biological Process Annotations
Description: Any process that decreases the frequency, rate or extent of the directed movement of sodium ions (Na+) into, out of or within a cell, or between cells, by means of some agent such as a transporter or pore. (Gene Ontology, GO_0010766)
Link: http://amigo.geneontology.org/amigo/term/GO:0010766
Set type: biological process
Association: gene-biological process associations from curated gene annotations
Measurement: association by literature curation

Genes (9):
ATP1A2, CAMK2D, COMMD1, DRD3, NEDD4, NEDD4L, NHERF1, PRKCE, SERPINE2
